Organism: Homo sapiens
Source: ChEA3 tissue library, hematopoietic
Content: genes co-expressed with the factor in samples of this tissue

Co-expressed genes (300):
RPS29P24, OSTCP6, RPL36P19, BCO1, HMGB3P9, SLIT1, AC004461.4, AC005102.1, SHLD1, UPF3AP3, NFU1P1, HSBP1P1, RP11-341G5.2, ASCL2, F8A1, RP11-274B21.5, HMGN2P39, PPP2CB, DSCC1, ENO4, LRRIQ3, NUP62, OR51M1, DHH, VAMP2,
AC074367.1, C1QTNF7, RUNX2, KLHL42, CLTA, MTCO1P11, MC1R, AC004159.1, RP11-229C3.4, ROR1, SRGAP2D, RRS1, RP11-373E16.1, CTD-2528L19.3, SLC23A3, FKBP4P6, RP11-212D19.5, LRRC9, HMGB1P38, AC069154.4, MRE11P1, BZW1P1, PELP1, GMEB2, ANXA2P2,
GCC2, RP11-561O4.1, RHOT2, BANF1, RP3-522D1.2, SAMD15, NDUFB2, HACL2, DOK1, CFAP210, FKBP15, MYBL2, RP11-680E19.1, KIF18BP1, HP1BP3, NDUFB5P1, FERRY3, PSMA1, TENM4, RP11-216N21.2, CEBPZOS, RP1-283E3.4, COXFA4, HNRNPA1P15, ERO1A,
NANOS1, RP11-40G16.1, CYP1B1, RP11-673C5.1, AC026150.6, RP11-986E7.2, TPT1P1, NCDN, GJD4, HNRNPA1P52, RPRD1A, HNRNPA1P9, ZNF362, RPS6KA4, OSBPL8, PTTG1, RDH13, HNRNPA1P51, TMEM62, ANXA2P1, RP4-604A21.1, SUB1P3, HNRNPA1P60, LMO2, FKTN,
CEP295, RNASEH2B, NOP58, ATAD3A, MROH9, RWDD2A, MTCO3P39, MTCO1P14, CELF6, PRMT9, CBX3P2, RPS7P8, ADSL, SLC38A12, HNRNPA1P67, SASH1, RPL13AP5, NAA60, AC012501.3, FBXO43, CTB-79E8.3, CYP2W1, AC006978.6, CTC-425K20.1, VAC14,
ERCC1, POLR2J, TACC3, HMGB1P16, PBLD, RCCD1, MPPE1, RTL5, ZNF366, ANXA2, RP11-270C12.3, BORCS8-MEF2B, CDKAL1, SPAG11B, RP11-383G6.4, RP1-15D7.1, SEH1L, EMP1, PLD6, HPR, BOLA2B, WIPF1, EEF1A1P34, LRRC45, LGALS8,
ATP6V1A, F8A3, GRAMD4, KRTAP9-6, HNRNPA1P55, MAD2L1, SDF4, RPS2P28, THSD7B, GOLGA8J, AP1G2, UBE2G2, MR1, TEDC1, FGFBP2, SPINK2, RP11-503N18.5, AC005786.3, RP11-496H15.2, PCDHB2, PPP6R1, ARHGAP45, MAN2B2, RP11-271C24.3, RPL22P11,
AC141586.5, RPS2P46, UQCRFS1, FAM174C, AC092933.4, PPP1R9B, NAA40, CCNY, ICE2, SPC24, RNGTT, DNMT1, SCAF1, MTCO1P22, RTCA, MIB2, ZNF419, MGAT4EP, DVL1, SLC66A1, ZNF74, SLC25A29, CTDSPL2, ARL14EP, SP2,
MIOX, KIAA1671, KCNMB3P1, TEPSIN, MRPS18A, SELENOW, CDK9, TCERG1, RP11-440E5.1, RP11-452G18.2, RPS7, ATAD2B, PRSS55, CTSA, PODNL1, LIPE, TP53I13, ZNF564, FLNB, RNF168, UNC93B1, SCRIB, MTND4LP30, KHSRP, USF2,
KDM5C, GINS4, SENP3, RP11-448G4.2, E2F3P2, RPL12P15, ZNF407, MIGA2, PFN4, HNRNPUL2-BSCL2, DEK, RP11-454F8.2, CMIP, RBM44, MECP2, RPS27AP2, DYNC2I1, SLC2A11, SLC12A9, HMGB1P37, AC007365.4, CIART, SYNC, RP11-507M3.1, RHOA,
HMGB1P4, ITGA7, KLC2, ATF6B, PNRC2P1, ZNF503, NDFIP2, KIFC2, PTBP1, U2AF2, SAP130, EPHX2, RPL34P6, ARHGDIA, ANAPC2, UBQLN4, TSLIG3C, WIPI1, CTD-2339M3.1, NUFIP2, ANGPTL7, RP11-446E24.4, RABL6, SF3B6, HNRNPA3P3,
TMEM259, GOLGA8B, GPATCH3, RPL27, RP11-726G1.1, SF3A1, ITGA8, NOP56, RPLP2, KCNMB1, LDHC, RPS2, AC009302.2, TMEM183A, SLC38A10, UPF3AP2, RP11-57C19.2, SENP8, PA2G4P4, TRA2B, BIN2P1, INPPL1, RP11-832N8.1, SNRNP70, ALDH7A1

Transcription factor: GLI4 (GLI family zinc finger 4)
